Gene list: endo ova
Species: Homo sapiens
Database: Enrichr library Enrichr Users Contributed Lists 2020
Set type: gene lists contributed by users
Resource: https://maayanlab.cloud/Enrichr

Genes (32):
- AKT1 (AKT serine/threonine kinase 1)
- C3 (complement C3)
- CDC42 (cell division cycle 42)
- CTNNB1 (catenin beta 1)
- EGF (epidermal growth factor)
- EGFR (epidermal growth factor receptor)
- ESR1 (estrogen receptor 1)
- FN1 (fibronectin 1)
- FOS (Fos proto-oncogene, AP-1 transcription factor subunit)
- HDAC1 (histone deacetylase 1)
- HGF (hepatocyte growth factor)
- IGF1 (insulin like growth factor 1)
- IL6 (interleukin 6)
- ITGAV (integrin subunit alpha V)
- ITGB1 (integrin subunit beta 1)
- ITGB3 (integrin subunit beta 3)
- JAK1 (Janus kinase 1)
- JUN (Jun proto-oncogene, AP-1 transcription factor subunit)
- KRAS (KRas proto-oncogene, GTPase)
- MAPK1 (mitogen-activated protein kinase 1)
- MAPK14 (mitogen-activated protein kinase 14)
- MAPK3 (mitogen-activated protein kinase 3)
- MAPK8 (mitogen-activated protein kinase 8)
- NFKB1 (nuclear factor kappa B subunit 1)
- PDGFRA (platelet derived growth factor receptor alpha)
- PIK3CA (phosphatidylinositol-4,5-bisphosphate 3-kinase catalytic subunit alpha)
- PIK3CB (phosphatidylinositol-4,5-bisphosphate 3-kinase catalytic subunit beta)
- RELA (RELA proto-oncogene, NF-kB subunit)
- SRC (SRC proto-oncogene, non-receptor tyrosine kinase)
- STAT3 (signal transducer and activator of transcription 3)
- TP53 (tumor protein p53)
- VEGFA (vascular endothelial growth factor A)
